Organism: Homo sapiens
Source: Harmonizome dataset HMDB Metabolites of Enzymes
Set type: metabolite
Association: protein-metabolite associations by manual literature curation
Measurement: association by literature curation

Genes (34):
- APOB (apolipoprotein B)
- MOGAT2 (monoacylglycerol O-acyltransferase 2)
- CD36 (CD36 molecule (CD36 blood group))
- MTTP (microsomal triglyceride transfer protein)
- APOA5 (apolipoprotein A5)
- CES1 (carboxylesterase 1)
- PNPLA3 (patatin like domain 3, 1-acylglycerol-3-phosphate O-acyltransferase)
- PNLIPRP1 (pancreatic lipase related protein 1)
- APOE (apolipoprotein E)
- PNLIP (pancreatic lipase)
- CPT1B (carnitine palmitoyltransferase 1B)
- DGAT1 (diacylglycerol O-acyltransferase 1)
- PNLIPRP2 (pancreatic lipase related protein 2 (gene/pseudogene))
- PNPLA4 (patatin like domain 4, phospholipase and triacylglycerol lipase)
- P4HB (prolyl 4-hydroxylase subunit beta)
- CEL (carboxyl ester lipase)
- LIPE (lipase E, hormone sensitive type)
- SLC27A1 (solute carrier family 27 member 1)
- MGLL (monoglyceride lipase)
- MOGAT3 (monoacylglycerol O-acyltransferase 3)
- LIPF (lipase F, gastric type)
- PLB1 (phospholipase B1)
- DGAT2 (diacylglycerol O-acyltransferase 2)
- APOA4 (apolipoprotein A4)
- APOC3 (apolipoprotein C3)
- CPT2 (carnitine palmitoyltransferase 2)
- CETP (cholesteryl ester transfer protein)
- LIPC (lipase C, hepatic type)
- CPT1A (carnitine palmitoyltransferase 1A)
- APOA1 (apolipoprotein A1)
- LIPG (lipase G, endothelial type)
- MOGAT1 (monoacylglycerol O-acyltransferase 1)
- LIPA (lipase A, lysosomal acid type)
- LPL (lipoprotein lipase)

Gene list: TG(22:0/20:3(5Z,8Z,11Z)/20:5(5Z,8Z,11Z,14Z,17Z))
Link: http://www.hmdb.ca/metabolites/HMDB46577
